ENCEPHALOPATHY, PORPHYRIA-RELATED
Homo sapiens, Rat Genome Database disease ontology annotations

This disease is an autosomal recessive disorder characterized by the onset of progressive neurologic abnormalities in early infancy. Features include global developmental delay, poor walking or inability to walk, impaired intellectual development, hypotonia, ataxia, dysarthria, spasticity, ocular abnormalities, and peripheral neuropathy. Laboratory studies show increased plasma and urinary levels of the putatively neurotoxic porphyrin precursors delta-aminolevulinic acid (ALA), porphobilinogen (PBG), and uroporphyrin resulting from deficient HMBS enzymatic activity.

Identifier: DOID:9003823
Synonyms: ENCEP; porphyria-related encephalopathy
Parent terms: is a porphyria; is a Metabolic Brain Diseases, Inborn
Evidence codes: IAGP association of genotype and phenotype

Genes annotated directly (1):
- HMBS (hydroxymethylbilane synthase): IAGP from ClinVar; IAGP from OMIM; IAGP from ClinVar PMID:10657149; 2 more
